Disease: Leber congenital amaurosis 3
Species: Xenopus tropicalis
Database: Alliance of Genome Resources disease annotations
Description: A Leber congenital amaurosis that has material basis in mutation in the SPATA7 gene on chromosome 14q31.
Identifier: DOID:0110331
Synonyms: amaurosis congenita of Leber, 3; LCA3; Leber Congenital Amaurosis Type 3; SPATA7-RELATED CONDITION
Parent terms: is a monogenic disease; is a retinitis pigmentosa; is a Leber congenital amaurosis
Evidence codes: IEA electronic annotation

Associated genes (2):
- spata7 (spermatogenesis associated 7): implicated via orthology, IEA based on SPATA7 (Hsa), Spata7 (Mmu)
- LOC100493599 (spermatogenesis-associated protein 7 homolog): implicated via orthology, IEA based on SPATA7 (Hsa)
